Organism: Homo sapiens
Source: Enrichr library Pfam Domains 2019
Set type: genes whose proteins contain a domain or belong to a family
Resource: https://pfam.xfam.org/

Genes (66):
- ACTN1 (actinin alpha 1)
- ACTN2 (actinin alpha 2)
- ACTN3 (actinin alpha 3)
- ACTN4 (actinin alpha 4)
- ARHGEF6 (Rac/Cdc42 guanine nucleotide exchange factor 6)
- ARHGEF7 (Rho guanine nucleotide exchange factor 7)
- ASPM (assembly factor for spindle microtubules)
- CLMN (calmin)
- CNN1 (calponin 1)
- CNN2 (calponin 2)
- CNN3 (calponin 3)
- DIXDC1 (DIX domain containing 1)
- DMD (dystrophin)
- DST (dystonin)
- EHBP1 (EH domain binding protein 1)
- EHBP1L1 (EH domain binding protein 1 like 1)
- FLNA (filamin A)
- FLNB (filamin B)
- FLNC (filamin C)
- GAS2 (growth arrest specific 2)
- GAS2L1 (growth arrest specific 2 like 1)
- GAS2L2 (growth arrest specific 2 like 2)
- GAS2L3 (growth arrest specific 2 like 3)
- IQGAP1 (IQ motif containing GTPase activating protein 1)
- IQGAP2 (IQ motif containing GTPase activating protein 2)
- IQGAP3 (IQ motif containing GTPase activating protein 3)
- LCP1 (lymphocyte cytosolic protein 1)
- LIMCH1 (LIM and calponin homology domains 1)
- LMO7 (LIM domain 7)
- LRCH1 (leucine rich repeats and calponin homology domain containing 1)
- LRCH2 (leucine rich repeats and calponin homology domain containing 2)
- LRCH3 (leucine rich repeats and calponin homology domain containing 3)
- LRCH4 (leucine rich repeats and calponin homology domain containing 4)
- MACF1 (microtubule actin crosslinking factor 1)
- MAPRE1 (microtubule associated protein RP/EB family member 1)
- MAPRE2 (microtubule associated protein RP/EB family member 2)
- MAPRE3 (microtubule associated protein RP/EB family member 3)
- MICAL1 (microtubule associated monooxygenase, calponin and LIM domain containing 1)
- MICAL2 (microtubule associated monooxygenase, calponin and LIM domain containing 2)
- MICAL3 (microtubule associated monooxygenase, calponin and LIM domain containing 3)
- MICALL1 (MICAL like 1)
- MICALL2 (MICAL like 2)
- NAV2 (neuron navigator 2)
- NAV3 (neuron navigator 3)
- PARVA (parvin alpha)
- PARVB (parvin beta)
- PARVG (parvin gamma)
- PLEC (plectin)
- PLS1 (plastin 1)
- PLS3 (plastin 3)
- SMTN (smoothelin)
- SMTNL1 (smoothelin like 1)
- SMTNL2 (smoothelin like 2)
- SPECC1 (sperm antigen with calponin homology and coiled-coil domains 1)
- SPECC1L (sperm antigen with calponin homology and coiled-coil domains 1 like)
- SPTB (spectrin beta, erythrocytic)
- SPTBN1 (spectrin beta, non-erythrocytic 1)
- SPTBN2 (spectrin beta, non-erythrocytic 2)
- SPTBN4 (spectrin beta, non-erythrocytic 4)
- SPTBN5 (spectrin beta, non-erythrocytic 5)
- SYNE1 (spectrin repeat containing nuclear envelope protein 1)
- SYNE2 (spectrin repeat containing nuclear envelope protein 2)
- TAGLN (transgelin)
- TAGLN2 (transgelin 2)
- TAGLN3 (transgelin 3)
- UTRN (utrophin)

Gene list: CH
